Indomethacin analog 2
Homo sapiens, Probes & Drugs

Targets (5):
- AKR1C2 (aldo-keto reductase family 1 member C2): biochemical pActivity 4.0
- AKR1C3 (aldo-keto reductase family 1 member C3): biochemical pActivity 6.02
- AKR1C4 (aldo-keto reductase family 1 member C4): biochemical pActivity 4.31
- PTGS1 (prostaglandin-endoperoxide synthase 1): biochemical pActivity 5.4
- PTGS2 (prostaglandin-endoperoxide synthase 2): biochemical pActivity 5.49
